Structure: wing nerve
Species: Drosophila melanogaster
Database: Alliance of Genome Resources curated wild-type expression
Description: Nerve of the adult wing. These nerves carry sensory fibers from the sense organs of the wing, and eventually feed into the anterior dorsal mesothoracic nerve (Power, 1948; Palka et al., 1979; Court et al., 2020).
Identifier: FBbt:00004080
Parent terms: is a mesothoracic nerve; part of adult mesothoracic segment
Child terms with annotated genes: costal nerve (1)

Genes expressed here (2):
- VGlut (Vesicular glutamate transporter): (adult stage, in situ reporter) PMID:37248218
- nSyb (neuronal Synaptobrevin): (adult stage, in situ reporter) PMID:37248218

Further genes annotated to more specific terms (1):
dpr1
